L-histidine transmembrane transport
Canis lupus familiaris, Gene Ontology annotations

The directed movement of L-histidine across a membrane.

Identifier: GO:0089709
Parent terms: is a aromatic amino acid transport; is a azole transmembrane transport; is a L-alpha-amino acid transmembrane transport
Child terms with annotated genes: L-histidine import across plasma membrane (2)
Aspect: biological process
Evidence codes: IEA electronic annotation

Genes annotated directly (3):
- SLC15A4 (solute carrier family 15 member 4): involved in, IEA
- SLC38A5 (solute carrier family 38 member 5): involved in, IEA
- SLC66A1 (solute carrier family 66 member 1): involved in, IEA

Further genes annotated to more specific terms (2):
SLC38A3, SLC7A1
